# RBAK (RB associated KRAB zinc finger) (part 1 of 3)

Organism: Homo sapiens
Source: GTRD 20.06
Method: at least one ChIP-seq meta-cluster of the factor in the promoter, -1000 to +100 bp from the transcription start site

Bound genes (6902):
A2MP1, AAAS, AACSP1, AAGAB, AAK1, AAMDC, AAMP, AARS1, AARSD1, AASDH, AATBC, AATF, ABAT, ABCA2, ABCA4, ABCA7, ABCA8, ABCB4, ABCB7, ABCB8, ABCC10, ABCC5, ABCD3, ABCF2, ABCF3,
ABCG1, ABHD1, ABHD14A, ABHD14B, ABI1, ABL2, ABLIM2, ABRAXAS2, ABTB1, AC002128.2, AC002347.2, AC002470.1, AC003965.2, AC004471.1, AC004754.1, AC004803.1, AC005013.1, AC005104.1, AC005180.1, AC005332.1, AC005342.1, AC005342.2, AC005381.1, AC005392.1, AC005394.1,
AC005486.1, AC005523.1, AC005537.1, AC005580.1, AC005606.1, AC005609.5, AC005614.1, AC005616.1, AC005618.3, AC005899.5, AC006064.1, AC006065.3, AC006065.4, AC006115.1, AC006116.9, AC006213.2, AC006213.5, AC006238.1, AC007029.1, AC007114.2, AC007795.1, AC007881.3, AC008395.1, AC008403.3, AC008406.3,
AC008443.4, AC008572.1, AC008686.1, AC008735.1, AC008738.2, AC008743.1, AC008870.1, AC008897.2, AC008982.2, AC008991.1, AC009065.7, AC009118.2, AC009133.2, AC009163.7, AC009309.1, AC009403.2, AC009812.1, AC010139.1, AC010205.1, AC010267.1, AC010271.2, AC010319.3, AC010326.3, AC010451.1, AC010485.1,
AC010969.2, AC011120.1, AC011456.1, AC011483.1, AC011518.1, AC011676.1, AC011747.2, AC011815.2, AC011933.2, AC011939.2, AC012081.1, AC012306.2, AC012313.7, AC012313.9, AC012435.3, AC012467.1, AC012485.1, AC013394.1, AC013451.2, AC015802.4, AC015813.1, AC015912.3, AC015936.2, AC016027.1, AC016257.1,
AC016717.2, AC016738.1, AC016999.1, AC018521.2, AC018752.1, AC020656.1, AC020910.5, AC021818.1, AC022001.2, AC022364.1, AC022382.1, AC023509.3, AC023790.2, AC023813.1, AC023825.2, AC023830.3, AC025031.4, AC025165.5, AC025183.3, AC025252.1, AC025262.1, AC025283.2, AC025437.1, AC026124.2, AC026191.1,
AC026368.1, AC026401.1, AC026470.3, AC026691.1, AC026992.1, AC034102.3, AC034102.6, AC044849.1, AC051619.8, AC053503.5, AC061975.4, AC064874.1, AC067817.1, AC068025.1, AC068205.2, AC068473.2, AC068473.5, AC069234.5, AC073655.2, AC073957.1, AC074032.1, AC078789.1, AC079203.2, AC079600.3, AC079949.1,
AC080013.5, AC083843.2, AC084082.1, AC084211.1, AC084824.5, AC087273.1, AC087623.2, AC087742.1, AC090116.1, AC090360.1, AC090409.2, AC090844.2, AC091180.3, AC091946.1, AC092068.3, AC092071.1, AC092117.1, AC092140.2, AC092295.1, AC092354.1, AC092354.2, AC092634.4, AC092807.3, AC092944.1, AC093074.1,
AC093227.1, AC093424.1, AC093620.1, AC096996.2, AC097532.2, AC098850.2, AC099681.2, AC100793.2, AC100847.1, AC100871.2, AC100872.2, AC103952.1, AC104393.1, AC104506.1, AC104564.4, AC104662.2, AC104758.2, AC104982.2, AC104985.1, AC105105.3, AC106795.2, AC106799.1, AC108102.1, AC109322.1, AC109449.1,
AC110011.1, AC113391.1, AC113398.2, AC114488.3, AC114730.2, AC114956.3, AC116913.1, AC118754.2, AC122710.1, AC122719.2, AC125494.1, AC127002.2, AC127029.2, AC131212.1, AC131235.3, AC133550.2, AC134043.2, AC134349.1, AC135048.2, AC135050.5, AC135178.4, AC137579.1, AC137630.3, AC139530.1, AC139887.3,
AC142472.1, AC145285.3, AC148476.1, AC211476.2, AC233976.1, AC242426.2, AC242426.3, AC243547.2, AC243829.1, AC244517.11, AC245014.1, AC245014.3, AC245140.1, ACACB, ACAD8, ACADM, ACADVL, ACAP1, ACAP3, ACBD3, ACBD4, ACBD5, ACCS, ACE, ACHE,
ACIN1, ACLY, ACOT9, ACOX1, ACP6, ACRBP, ACRV1, ACSBG1, ACSF2, ACSF3, ACSL6, ACSS1, ACSS2, ACSS3, ACTBP14, ACTMAP, ACTN2, ACTP1, ACTR1A, ACTR3P2, ACTR5, ACTR8, ACY1, ACYP1, AD000671.3,
ADAM18, ADAM22, ADAM8, ADAMDEC1, ADAMTS1, ADAMTS10, ADAMTS13, ADAMTS19, ADAMTS2, ADAMTS6, ADAMTS7, ADAP2, ADARB1, ADARB2-AS1, ADAT1, ADAT2, ADAT3, ADCK1, ADCY6, ADCY7, ADD3-AS1, ADGRA2, ADGRB2, ADGRD1, ADGRE3,
ADGRE5, ADGRF3, ADGRG1, ADGRG6, ADGRV1, ADIPOR2, ADNP, ADO, ADPGK, ADPRHL1, ADPRM, ADRB1, ADSL, ADSS2, ADTRP, AEN, AFAP1, AFAP1L2, AFF4, AFG1L, AFG2B, AFTPH, AGAP1, AGBL3, AGBL5,
AGBL5-AS1, AGFG1, AGGF1, AGK, AGK-DT, AGL, AGO1, AGPAT3, AGPAT4, AGPS, AGPS-DT, AHCTF1, AHCY, AHCYL2, AHDC1, AHI1, AHI1-DT, AHNAK2, AHSA1, AIRIM, AJAP1, AJUBA, AK1, AK2, AK5,
AKAP1, AKAP10, AKAP3, AKAP5, AKAP8, AKIRIN2, AKR1A1, AKR1D1, AKT1, AKT1S1, AKT2, AL008721.2, AL021707.1, AL022157.1, AL023881.1, AL031056.1, AL031710.2, AL031717.1, AL031773.1, AL035415.1, AL035420.3, AL035427.1, AL035541.1, AL035701.1, AL049536.1,
AL049648.1, AL050338.1, AL080251.1, AL096828.1, AL109811.4, AL117190.2, AL118558.3, AL121772.2, AL121929.1, AL121970.1, AL121992.2, AL132642.1, AL132712.2, AL132801.1, AL133346.1, AL133551.1, AL135787.1, AL135905.1, AL135910.1, AL135960.1, AL136181.1, AL136301.1, AL137078.1, AL137798.1, AL137802.2,
AL137856.1, AL138762.1, AL139099.4, AL139120.1, AL139193.1, AL139280.1, AL158055.1, AL158163.1, AL158835.2, AL160291.1, AL160396.1, AL161640.1, AL161669.1, AL161756.1, AL161785.2, AL161785.3, AL161937.1, AL162497.1, AL353604.1, AL353708.1, AL353708.3, AL353771.1, AL353801.1, AL354956.1, AL355303.1,
AL355472.2, AL355497.2, AL355581.1, AL356108.1, AL356488.2, AL357033.1, AL357314.1, AL358781.1, AL358790.1, AL359378.1, AL359649.1, AL359711.2, AL359851.1, AL360012.1, AL360181.4, AL390208.1, AL391335.1, AL391422.3, AL445471.2, AL445490.1, AL445685.1, AL450306.1, AL450344.1, AL451042.1, AL451085.1,
AL512604.3, AL512770.1, AL513164.1, AL513320.1, AL513523.4, AL583859.1, AL589684.1, AL590408.1, AL590438.1, AL590787.1, AL590867.1, AL591895.1, AL592464.2, AL596094.1, AL596325.2, AL645608.4, AL645608.8, AL662791.1, AL662844.3, AL672277.1, AL691432.2, AL691515.2, AL732292.2, ALDH2, ALDH3A1,
ALDH3A2, ALDOA, ALG1, ALG10, ALG10B, ALG14, ALG2, ALG5, ALKBH2, ALKBH3, ALKBH4, ALKBH8, ALMS1, ALOX12B, AMBP, AMDHD2, AMFR, AMMECR1L, AMN1, AMN1-AS1, AMPD2, AMPD3, AMY2B, AMZ2, ANAPC1,
ANAPC15, ANAPC2, ANAPC4, ANAPC5, ANG, ANGEL2, ANKHD1, ANKHD1-DT, ANKHD1-EIF4EBP3, ANKIB1, ANKLE2, ANKMY1, ANKRA2, ANKRD10, ANKRD13B, ANKRD13C, ANKRD13C-DT, ANKRD13D, ANKRD18EP, ANKRD24, ANKRD27, ANKRD28, ANKRD54, ANKRD6, ANKRD66,
ANKS3, ANO2, ANO4, ANO6, ANP32E, ANXA4, AOC4P, AOPEP, AP000146.1, AP000347.2, AP000769.2, AP001412.1, AP001437.1, AP001458.1, AP001469.2, AP001625.2, AP002892.2, AP003096.1, AP003128.1, AP005137.2, AP005329.3, AP006333.2, AP007216.1, AP1S3, AP2B1,
AP2M1, AP2S1, AP3B2, AP3D1, AP3S1, AP3S2, AP4B1, AP4S1, AP5M1, APAF1, APBA2, APBA3, APBB2, APC, APEX1, APH1A, APLF, APOBEC3A, APOLTP, APOM, APOOL, APP, APTX, AQP3, AQP4,
ARAP1, ARAP3, ARF1, ARF3, ARF4, ARFGAP1, ARFGEF2, ARFRP1, ARGLU1, ARHGAP19, ARHGAP19-SLIT1, ARHGAP22, ARHGAP44, ARHGAP8, ARHGDIB, ARHGDIG, ARHGEF1, ARHGEF10L, ARHGEF11, ARHGEF2, ARHGEF37, ARHGEF6, ARHGEF7, ARHGEF9-IT1, ARID1A,
ARID1B, ARID4B, ARID5A, ARIH1, ARK2C, ARL1, ARL2BPP10, ARL4A, ARL6, ARL6IP1, ARL6IP4, ARMC3, ARMC5, ARMC9, ARMCX4, ARMH3, ARMS2, ARPC1A, ARPC5, ARPP19, ARRB1, ARRB2, ARRDC1, ARSA, ARSK,
ARV1, ASAH2, ASAP1, ASB13, ASB15-AS1, ASB16-AS1, ASB2, ASH1L, ASIC1, ASIC2, ASNS, ASPHD2, ASPSCR1, ASS1P3, ASTE1, ASXL1, ATAD1, ATE1, ATF2, ATF5, ATF6B, ATF7-NPFF, ATG12, ATG14, ATG2B,
ATG4A, ATG4C, ATG7, ATG9A, ATL1, ATL3, ATM, ATN1, ATOSB, ATP11A, ATP11C, ATP13A2, ATP13A3, ATP1A3, ATP1B1, ATP2A1, ATP2A2, ATP2B2, ATP2B4, ATP5F1A, ATP5F1B, ATP5F1D, ATP5IF1, ATP5MC1, ATP5MF,
ATP5MF-PTCD1, ATP5MJ, ATP5MK, ATP5PD, ATP5PF, ATP5PO, ATP6AP1-DT, ATP6V0B, ATP6V1F, ATP6V1G2, ATP7B, ATP8A1, ATP8B1-AS1, ATP8B4, ATP9A, ATPAF1, ATPAF2, ATR, ATXN2, ATXN2L, ATXN3, ATXN7L1, ATXN7L2, AUP1, AURKA,
AURKAIP1, AURKB, AURKC, AVPR1B, AVPR1B-DT, AVPR2, AXIN2, AXL, AZI2, B3GALNT2, B3GALT9, B3GAT1, B3GNT4, B4GALNT1, B4GALNT3, B4GALT3, B4GALT6, B4GAT1, B4GAT1-DT, B9D1, BABAM1, BACE1, BAG2, BAG6, BAIAP2,
BANF1, BANP, BAX, BBC3, BBIP1, BBS9, BCAN, BCCIP, BCKDHA, BCKDHB, BCKDK, BCL2L12, BCL2L13, BCL3, BCL7C, BCL9, BCLAF1, BCORL1, BCR, BCRP2, BDH2, BDNF-AS, BDP1, BEAN1, BECN1,
BEST2, BEST4, BET1, BEX2, BGLAP, BICC1, BICD1-AS1, BICD2, BICDL2, BICRAL, BIRC5, BIRC6, BIVM, BLVRB, BMAL2, BMP7, BMP8B, BMS1, BOC, BOD1, BOD1L1, BOLA1, BORCS7, BPI, BPIFA4P,
BPTF, BRD2, BRD3, BRD8, BRF2, BRICD5, BRINP2, BRME1, BRMS1, BRMS1L, BRSK1, BRWD1, BSCL2, BTBD1, BTBD2, BTD, BTF3L4, BTK, BTN3A2, BTNL9, BTRC, BUB1B, BUB3, BX284668.6, BX322559.1,
BX323046.1, BYSL, C10orf143, C10orf88, C10orf95-AS1, C11orf58, C11orf98, C11orf98P3, C12orf43, C12orf76, C15orf61, C17orf100, C17orf75, C17orf78, C18orf32, C19orf25, C19orf38, C19orf44, C19orf47, C19orf53, C19orf81, C1orf159, C1orf167, C1orf174, C1orf50,
C1QTNF1, C1QTNF2, C1R, C2, C21orf58, C2CD2, C2CD3, C2orf42, C2orf76, C3orf38, C3orf86P, C4orf36, C4orf46, C5orf46, C6orf118, C7orf25, C8orf44, C8orf74, C8orf76, C9orf43, CA10, CA14, CA2, CA5BP1, CAAP1,
CAB39, CAB39L, CACFD1, CACNA1A, CACNA2D4, CACNG5, CACNG7, CACTIN, CACYBP, CADM4, CALB2, CALCOCO1, CALCOCO2, CALD1, CALN1, CALR3, CALY, CAMK1, CAMK2G, CAMK2N1, CAMK4, CAMKMT, CAMLG, CAMSAP1, CAND1,
CANT1, CANX, CAP1, CAP1P2, CAPG, CAPN10, CAPN15, CAPN8, CAPN9, CAPN9-AS1, CAPNS1, CAPZA1, CARD9, CARF, CARS1, CARS2, CASC3, CASP9, CAST, CASTOR1, CASTOR3P, CASZ1, CATSPER2P2, CATSPERD, CATSPERE,
CATSPERG, CAV2, CAV2-DT, CAV3, CBLL1, CBLL1-AS1, CBLL2, CBR1, CBR3-AS1, CBR4, CBX1, CBX5, CC2D1A, CCDC107, CCDC117, CCDC12, CCDC122, CCDC126, CCDC136, CCDC144A, CCDC146, CCDC15, CCDC150, CCDC163, CCDC167,
CCDC174, CCDC18, CCDC181, CCDC183, CCDC187, CCDC191, CCDC22, CCDC24, CCDC25, CCDC28A, CCDC28A-AS1, CCDC30, CCDC33, CCDC34, CCDC43, CCDC57, CCDC59, CCDC66, CCDC77, CCDC87, CCDC88A, CCDC90B, CCDC91, CCDC97, CCKBR,
CCL15, CCL22, CCL5, CCNB1, CCNB2, CCND2, CCND3, CCNJL, CCNK, CCNL1, CCNL2, CCNT1, CCNT2, CCNYL2, CCNYL7, CCP110, CCPG1, CCT2, CCT3, CCT6A, CCT6B, CCT6P2, CCT7, CCT8, CD163,
CD164, CD180, CD22, CD244, CD276, CD300A, CD300LB, CD300LG, CD48, CD59, CD6, CD7, CD70, CD72, CD81, CD99L2, CDC123, CDC25A, CDC26, CDC37L1, CDC37L1-DT, CDC40, CDC42BPB, CDC42EP4, CDC42SE1,
CDC45, CDC50A, CDC6, CDCA3, CDCA7L, CDCA8, CDCP1, CDH13-AS2, CDH23-AS1, CDH26, CDH4-AS1, CDH8-AS1, CDHR1, CDIN1, CDIP1, CDK12, CDK13, CDK16, CDK19, CDK20, CDK2AP1, CDK3, CDK5, CDK5RAP1, CDK5RAP3,
CDK8, CDK9, CDKL5, CDKN1C, CDNF, CDON, CEACAM21, CEACAMP10, CEBPZ, CELA2B, CELF4, CELF5, CELF6, CENATAC, CEND1, CENPBD1P, CENPH, CENPL, CENPO, CENPP, CENPQ, CENPT, CENPV, CENPX, CEP104,
CEP128, CEP162, CEP164, CEP170, CEP192, CEP290, CEP295, CEP350, CEP57L1, CEP85, CEP95, CEP97, CERS2, CERS5, CERT1, CES1, CES2, CETN2, CETN3, CETN3-AS1, CFAP206, CFAP298, CFAP298-TCP10L, CFAP410, CFAP46,
CFAP52, CFAP61, CFAP95, CFAP95-DT, CFAP96, CFAP99, CFDP1, CFL1, CFL1P1, CFL2, CGGBP1, CGN, CGREF1, CHAC2, CHAMP1, CHCHD1, CHCHD2P5, CHCHD3, CHCHD4, CHCHD6, CHD1, CHD4, CHD5, CHD6, CHD7,
CHD9NB, CHEK1, CHEK2, CHFR, CHIC1, CHID1, CHKB, CHKB-CPT1B, CHL1, CHLSN, CHM, CHMP3, CHMP4B, CHMP7, CHN1, CHPT1, CHRAC1, CHRM1, CHRNA2, CHRNA7, CHRNB1, CHRNE, CHST13, CHST14, CIAO1,
CIAO2A, CIAO2B, CIAO3, CIC, CIDECP1, CIMAP3, CISD1, CISD2, CIT, CIZ1, CKAP2, CKAP2L, CKS2, CLASP1, CLBA1, CLC, CLCN7, CLDN10, CLDN12, CLDN7, CLDND1, CLEC16A, CLEC3B, CLEC4D, CLHC1,
CLINT1, CLIP1, CLK1, CLK2, CLK3, CLMN, CLN5, CLP1, CLPB, CLPP, CLPTM1, CLPTM1L, CLPX, CLSPN, CLSPN-AS1, CLSTN1, CLSTN3, CLTB, CLTC, CLTCL1, CLU, CLUHP3, CLUL1, CLVS1, CLVS2,
CLXN, CMAHP, CMAS, CMC4, CMTM3, CNGB1, CNIH1, CNIH3, CNIH4, CNN1, CNOT1, CNOT2, CNOT4, CNOT6, CNOT7, CNP, CNPY1, CNPY2, CNPY4, CNTD1, CNTN2, CNTNAP1, COA3, COA6, COA7,
COG2, COG3, COL16A1, COL21A1, COL23A1, COL27A1, COL4A2, COL5A1, COL5A3, COL6A2, COL6A3, COL6A4P1, COL9A1, COMMD3, COMMD9, COMT, COPB2, COPB2-DT, COPE, COPG1, COPS2, COPS3, COPS7B, COPS9, COQ10A,
COQ10B, COQ2, COQ5, COQ6, COQ8B, CORO1A, CORO2B, CORO6, CORO7, COX14, COX15, COX16, COX20, COX4I1, COX6B1, COX6C, COX7B, COX7C, COXFA4, CPAP, CPEB1, CPEB3, CPEB4, CPLX1, CPNE1,
CPNE6, CPOX, CPSF4, CPT1C, CPXM2, CR1L, CR559946.1, CRACR2A, CRADD, CRAT, CRBN, CRCP, CREB3, CREB3L2, CREBBP, CREBL2, CREBZF, CRELD1, CRELD2, CRHR1, CRIP2, CRK, CRNKL1, CROCC, CROCCP2,
CRTC1, CRTC2, CRYAB, CRYBB2P1, CRYZ, CRYZL1, CSDE1, CSF2RA, CSF2RB, CSGALNACT1, CSK, CSNK1A1, CSNK1D, CSNK2A1, CSNK2B, CSPG4P13, CSRNP2, CSRNP3, CST9L, CSTF1, CSTF2T, CSTPP1, CTB-30L5.1, CTBP1, CTC1,
CTCF, CTDP1, CTDSP2, CTDSPL2, CTF1, CTF2P, CTH, CTIF, CTLA4, CTNNBIP1, CTNNBL1, CTNS, CTPS1, CTSA, CTSH, CTSS, CTTNBP2, CTU1, CTU2, CUEDC1, CUL2, CUL4A, CUL5, CUL9, CUTC,
CUX1, CWC15, CWC22, CWC25, CWC27, CXXC1, CXXC5, CYB561A3, CYB561D2, CYB5B, CYB5D1, CYB5D2, CYB5R5, CYCS, CYCSP42, CYFIP1, CYFIP2, CYGB, CYP24A1, CYP26B1, CYP2D8P, CYP2E1, CYP2G1P, CYP2U1-AS1, CYP39A1,
CYP46A1, CYP4F22, CYP51A1-AS1, CZIB, CZIB-DT, DAAM1, DAB1, DAB2IP, DACH2, DAD1, DALRD3, DAO, DAP3, DARS1-AS1, DARS2, DAZAP1, DBI, DBIL5P, DCAF1, DCAF12L2, DCAF13, DCAF17, DCAF8, DCAKD, DCLRE1B,
DCP1A, DCP1B, DCPH1, DCTN2, DCTN4, DCUN1D2, DCUN1D4, DDA1, DDAH1, DDB1, DDC, DDHD1, DDIT4, DDR1, DDR2, DDX18, DDX19A, DDX19A-DT, DDX19B, DDX20, DDX23, DDX24, DDX25, DDX31, DDX39B,
DDX3P2, DDX41, DDX46, DDX47, DDX49, DDX5, DDX50, DDX51, DDX52, DDX60L, DEAF1, DEDD, DEGS2, DENND10, DENND1A, DENND1C, DENND2B, DENND2C, DENND4A, DEPDC5, DERL2, DERL3, DESI2, DFFA, DFFB,
DGAT1, DGAT2L7P, DGCR11, DGCR8, DGKA, DGKD, DGKI, DGLUCY, DHCR7, DHDDS, DHRS11, DHRS13, DHRS7B, DHRS9, DHTKD1, DHX29, DHX30, DHX33, DHX38, DHX40, DHX58, DHX8, DHX9, DIMT1, DIO2,
DIO2-AS1, DIP2A, DIPK1C, DIS3L, DIXDC1, DKC1, DLEU2, DLG2, DLG4, DLG5, DLGAP2, DLGAP4, DLL1, DLL3, DLX1, DMAC2L, DMAP1, DMKN, DMXL1, DNAAF10, DNAAF19, DNAAF4, DNAAF4-CCPG1, DNAAF8, DNAH14,
DNAH2, DNAJA1, DNAJA3, DNAJA4, DNAJB11, DNAJB12, DNAJB13, DNAJB2, DNAJB5, DNAJB6P8, DNAJB9, DNAJC1, DNAJC10, DNAJC11, DNAJC12, DNAJC16, DNAJC17, DNAJC18, DNAJC19P2, DNAJC2, DNAJC28, DNAJC8, DNAL1, DNHD1, DNM1,
DNM1L, DNM2, DNMT1, DNMT3B, DNPEP, DNPH1, DOCK2, DOCK4, DOHH, DOK4, DONSON, DOP1A, DOP1B, DPCD, DPF1, DPH2, DPH5, DPH6, DPH6-DT, DPH7, DPM1, DPM2, DPM3, DPP8, DPY19L2P2,
DPY30, DPYSL5, DQX1, DR1, DRC11, DRC7, DRC9, DRD2, DRG1, DROSHA, DSCAM-IT1, DSCR9, DST, DSTYK, DTD1, DTNA, DTNB, DTX1, DUS1L, DUS2, DUS3L, DUSP12, DUSP22, DUSP6, DUSP9,
DUX4L17, DUX4L18, DVL1, DVL2, DYM, DYNC1H1, DYNC1I2, DYNC1LI2-DT, DYNC2I1, DYNC2I2, DYNC2LI1, DYNLL1, DYNLL2, DYNLL2-DT, DYNLT1, DYRK1A, DYRK1B, DYRK4, DZANK1, E2F7, EAPP, EARS2, EBAG9, EBF3, EBI3,
EBLN3P, ECE2, ECH1, ECHDC1, ECHDC2, ECI1, EDC3, EDC4, EDEM2, EDEM3, EDIL3, EDIL3-DT, EDRF1-DT, EEF1A1, EEF1AKMT2, EEF2, EEFSEC, EFCAB11, EFCAB14-AS1, EFCAB5, EFCAB7, EFEMP1, EFEMP2, EFHC1, EFNA1,
EFNA3, EFNA4, EFNA4-EFNA3, EFNB1, EFTUD2, EGLN1, EGLN3, EHBP1L1, EHD3, EHMT1, EHMT2, EI24, EID2B, EIF1AD, EIF1B, EIF2B1, EIF2B3, EIF2B4, EIF2B5, EIF2S2, EIF2S3, EIF3B, EIF3D, EIF3E, EIF3H,
EIF3IP1, EIF3J, EIF3J-DT, EIF3K, EIF3L, EIF4A1, EIF4E, EIF4E1B, EIF4E2, EIF4EBP1, EIF5, EIF5A2, EIF5B, EIF6, EIPR1, ELAC2, ELAVL2, ELF2, ELL, ELL3, ELMO2, ELMOD3, ELOB, ELOC, ELOVL1,
ELP6, EMC1, EMC10, EMC3, EMC6, EMC7, EMC8, EME2, EMID1, EML1, EML2, EML3, EML6, EMP1, EMSY, EMSY-DT, EMX2, EN2, EN2-DT, ENAH, ENO1, ENO1-AS1, ENO4, ENOX2, ENPP4,
ENSG00000004866, ENSG00000105793, ENSG00000108516, ENSG00000115239, ENSG00000116957, ENSG00000120341, ENSG00000120709, ENSG00000124224, ENSG00000130703, ENSG00000137843, ENSG00000139323, ENSG00000140650, ENSG00000141028, ENSG00000141979, ENSG00000144455, ENSG00000144785, ENSG00000149557, ENSG00000154874, ENSG00000157306, ENSG00000159216, ENSG00000163156, ENSG00000164393, ENSG00000167774, ENSG00000168852, ENSG00000169075,
ENSG00000173366, ENSG00000174840, ENSG00000176124, ENSG00000176183, ENSG00000176222, ENSG00000176700, ENSG00000177770, ENSG00000179362, ENSG00000180172, ENSG00000180385, ENSG00000181135, ENSG00000181222, ENSG00000182912, ENSG00000182921, ENSG00000184220, ENSG00000185168, ENSG00000186047, ENSG00000186301, ENSG00000186854, ENSG00000188185, ENSG00000188223, ENSG00000188365, ENSG00000196096, ENSG00000196295, ENSG00000198106,
ENSG00000198948, ENSG00000199480, ENSG00000199719, ENSG00000199831, ENSG00000200084, ENSG00000200379, ENSG00000203397, ENSG00000203441, ENSG00000203706, ENSG00000204055, ENSG00000204422, ENSG00000204529, ENSG00000205424, ENSG00000205464, ENSG00000205488, ENSG00000205534, ENSG00000205622, ENSG00000206828, ENSG00000212127, ENSG00000212163, ENSG00000212743, ENSG00000213026, ENSG00000213061, ENSG00000213091, ENSG00000213204,
ENSG00000213383, ENSG00000213433, ENSG00000213513, ENSG00000213735, ENSG00000214301, ENSG00000214439, ENSG00000214796, ENSG00000214812, ENSG00000214999, ENSG00000215023, ENSG00000215154, ENSG00000215156, ENSG00000215158, ENSG00000215184, ENSG00000215440, ENSG00000215478, ENSG00000215483, ENSG00000215734, ENSG00000216307, ENSG00000216316, ENSG00000216621, ENSG00000216624, ENSG00000216813, ENSG00000217372, ENSG00000217585,
ENSG00000217653, ENSG00000217746, ENSG00000217786, ENSG00000217801, ENSG00000218672, ENSG00000218803, ENSG00000218976, ENSG00000219262, ENSG00000219294, ENSG00000219314, ENSG00000219930, ENSG00000220154, ENSG00000220291, ENSG00000222439, ENSG00000222515, ENSG00000223398, ENSG00000223403, ENSG00000223436, ENSG00000223635, ENSG00000223650, ENSG00000223653, ENSG00000223745, ENSG00000223841, ENSG00000223896, ENSG00000223982,
ENSG00000224032, ENSG00000224043, ENSG00000224063, ENSG00000224157, ENSG00000224311, ENSG00000224366, ENSG00000224388, ENSG00000224431, ENSG00000224505, ENSG00000224629, ENSG00000224761, ENSG00000225212, ENSG00000225358, ENSG00000225365, ENSG00000225400, ENSG00000225442, ENSG00000225675, ENSG00000225741, ENSG00000225760, ENSG00000225808, ENSG00000225850, ENSG00000225975, ENSG00000225990, ENSG00000226004, ENSG00000226419,
ENSG00000226558, ENSG00000226570, ENSG00000226803, ENSG00000226864, ENSG00000226945, ENSG00000226973, ENSG00000226977, ENSG00000226987, ENSG00000227036, ENSG00000227154, ENSG00000227203, ENSG00000227245, ENSG00000227262, ENSG00000227468, ENSG00000227482, ENSG00000227540, ENSG00000227621, ENSG00000227625, ENSG00000227775, ENSG00000227790, ENSG00000227799, ENSG00000227911, ENSG00000228015, ENSG00000228044, ENSG00000228144,
ENSG00000228293, ENSG00000228372, ENSG00000228432, ENSG00000228532, ENSG00000228585, ENSG00000228624, ENSG00000228703, ENSG00000228782, ENSG00000228938, ENSG00000228948, ENSG00000229017, ENSG00000229020, ENSG00000229097, ENSG00000229201, ENSG00000229299, ENSG00000229766, ENSG00000229858, ENSG00000229900, ENSG00000230039, ENSG00000230101, ENSG00000230185, ENSG00000230216, ENSG00000230337, ENSG00000230400, ENSG00000230502,
ENSG00000230565, ENSG00000230710, ENSG00000230739, ENSG00000230789, ENSG00000230994, ENSG00000231072, ENSG00000231150, ENSG00000231153, ENSG00000231154, ENSG00000231162, ENSG00000231304, ENSG00000231404, ENSG00000231468, ENSG00000231533, ENSG00000231980, ENSG00000232022, ENSG00000232059, ENSG00000232098, ENSG00000232104, ENSG00000232554, ENSG00000232595, ENSG00000232624, ENSG00000232633, ENSG00000232794, ENSG00000232903,
ENSG00000232909, ENSG00000233203, ENSG00000233216, ENSG00000233246, ENSG00000233328, ENSG00000233352, ENSG00000233396, ENSG00000233456, ENSG00000233613, ENSG00000233806, ENSG00000233908, ENSG00000233937, ENSG00000234104, ENSG00000234107, ENSG00000234279, ENSG00000234311, ENSG00000234402, ENSG00000234457, ENSG00000234476, ENSG00000234509, ENSG00000234556, ENSG00000234565, ENSG00000234570, ENSG00000234607, ENSG00000234644,
ENSG00000234703, ENSG00000234721, ENSG00000234872, ENSG00000234937, ENSG00000234961, ENSG00000235050, ENSG00000235141, ENSG00000235151, ENSG00000235189, ENSG00000235201, ENSG00000235371, ENSG00000235729, ENSG00000235785, ENSG00000235790, ENSG00000235879, ENSG00000235892, ENSG00000235912, ENSG00000235944, ENSG00000236105, ENSG00000236180, ENSG00000236200, ENSG00000236255, ENSG00000236269, ENSG00000236347, ENSG00000236591,
ENSG00000236717, ENSG00000236828, ENSG00000236858, ENSG00000236932, ENSG00000236957, ENSG00000236982, ENSG00000237054, ENSG00000237118, ENSG00000237130, ENSG00000237352, ENSG00000237557, ENSG00000237590, ENSG00000237663, ENSG00000237833, ENSG00000237874, ENSG00000237929, ENSG00000237945, ENSG00000237990, ENSG00000238141, ENSG00000238287, ENSG00000239332, ENSG00000239523, ENSG00000239528, ENSG00000239831, ENSG00000239944,
ENSG00000239969, ENSG00000241146, ENSG00000241473, ENSG00000241721, ENSG00000242073, ENSG00000242147, ENSG00000242353, ENSG00000242686, ENSG00000243491, ENSG00000243686, ENSG00000243766, ENSG00000243781, ENSG00000243995, ENSG00000244036, ENSG00000244560, ENSG00000244879, ENSG00000245694, ENSG00000245750, ENSG00000245958, ENSG00000246250, ENSG00000246283, ENSG00000246575, ENSG00000246596, ENSG00000246877, ENSG00000247199,
ENSG00000248121, ENSG00000248235, ENSG00000248799, ENSG00000248878, ENSG00000249333, ENSG00000249412, ENSG00000249661, ENSG00000249744, ENSG00000249745, ENSG00000249786, ENSG00000249898, ENSG00000249967, ENSG00000250074, ENSG00000250174, ENSG00000250244, ENSG00000250322, ENSG00000250391, ENSG00000250393, ENSG00000250519, ENSG00000250576, ENSG00000250600, ENSG00000250644, ENSG00000250666, ENSG00000250728, ENSG00000251131,
ENSG00000251184, ENSG00000251445, ENSG00000251508, ENSG00000252045, ENSG00000253172, ENSG00000253390, ENSG00000253395, ENSG00000253477, ENSG00000253549, ENSG00000253570, ENSG00000253633, ENSG00000253683, ENSG00000253808, ENSG00000254061, ENSG00000254134, ENSG00000254358, ENSG00000254483, ENSG00000254537, ENSG00000254553, ENSG00000254616, ENSG00000254706, ENSG00000254732, ENSG00000254762, ENSG00000254887, ENSG00000254929
